Organism: Homo sapiens
Source: Harmonizome dataset WikiPathways Pathways 2024
Set type: pathway
Association: protein-pathway associations from curated pathways
Measurement: association by literature curation

Genes (74):
ACTB, ACTG1, ACTN1, ACTN2, ACTN3, ACTN4, ATP2A2, CACNA1C, CACNA1D, CACNA1F, CACNA1S, CACNA2D1, CACNA2D2, CACNA2D3, CACNA2D4, CACNB1, CACNB2, CACNB3, CACNB4, CACNG1, CACNG2, CACNG3, CACNG4, CACNG5, CACNG6,
CACNG7, CACNG8, CDH2, CTNNA1, CTNNA2, CTNNA3, CTNNB1, DAG1, DES, DMD, DSC2, DSG2, DSP, EMD, GJA1, ITGA1, ITGA10, ITGA11, ITGA2, ITGA2B, ITGA3, ITGA4, ITGA5, ITGA6, ITGA7,
ITGA8, ITGA9, ITGAV, ITGB1, ITGB3, ITGB4, ITGB5, ITGB6, ITGB7, ITGB8, JUP, LAMA2, LEF1, LMNA, PKP2, RYR2, SGCA, SGCB, SGCD, SGCG, SLC8A1, TCF7, TCF7L1, TCF7L2

Set: Arrhythmogenic right ventricular cardiomyopathy
An intrinsic cardiomyopathy that is characterized by hypokinetic areas involving the free wall of the right ventricle, with fibrofatty replacement of the right ventricular myocardium, with associated arrhythmias originating in the right ventricle. (Human Disease Ontology, DOID_0050431)
Link: https://www.wikipathways.org/pathways/WP2118.html
